epithelial cell morphogenesis
Danio rerio, ZFIN single-gene phenotypes, by affected structure or process

The change in form that occurs when an epithelial cell progresses from its initial formation to its mature state.

Identifier: GO:0003382
Parent terms: is a cell morphogenesis; part of epithelial cell development
Aspect: biological process

Genes whose perturbation gives this phenotype (1):
- tsc2 (TSC complex subunit 2): (heterochronic) WT + MO1-tsc2 ZDB-PUB-101011-52
